Organism: Candida albicans SC5314
Source: Gene Ontology annotations
Aspect: molecular function
Evidence codes: IBA biological aspect of ancestor

Genes annotated directly: enables, IBA (8):
- ARA1 (D-arabinose 1-dehydrogenase (NAD(P)(+)))
- CAALFM_C114430CA (uncharacterized protein)
- CAALFM_C206890CA (uncharacterized protein)
- CAALFM_C306860CA (aldo-keto reductase superfamily protein)
- CAALFM_C307330WA (uncharacterized protein)
- CAALFM_C703350CA (aldo-keto reductase superfamily protein)
- GCY1 (glycerol 2-dehydrogenase (NADP(+)))
- GRE3 (trifunctional aldehyde reductase/xylose reductase/glucose 1-dehydrogenase (NADP(+)))

GO term: aldose reductase (NADPH) activity
Catalysis of the reaction: an alditol + NADP+ = an aldose + NADPH + H+.
Identifier: GO:0004032
Synonyms: alditol:NADP+ 1-oxidoreductase activity
Parent terms: is a alcohol dehydrogenase (NADP+) activity
